# Bardet-Biedl syndrome 3

Organism: Caenorhabditis elegans
Source: Alliance of Genome Resources disease annotations
Evidence codes: IEA electronic annotation

A Bardet-Biedl syndrome that has material basis in homozygous mutation in the ARL6 gene on chromosome 3q11.

Associated genes (1):
- arl-6 (ADP-ribosylation factor-like protein 6): implicated via orthology, IEA based on ARL6 (Hsa), Arl6 (Mmu)

Identifier: DOID:0110125
Synonyms: BBS3
Parent terms: is a Bardet-Biedl syndrome
